actinic keratosis
Danio rerio, Alliance of Genome Resources disease annotations

White or pink lesions on the arms, hands, face, or scalp that arise from sun-induced DNA DAMAGE to KERATINOCYTES in exposed areas. They are considered precursor lesions to superficial SQUAMOUS CELL CARCINOMA.

Identifier: DOID:8866
Synonyms: actinic (solar) keratosis; actinic keratoses; senile hyperkeratosis; SK - solar keratosis; solar keratosis
Parent terms: is a pre-malignant neoplasm; is a keratosis
Evidence codes: IEA electronic annotation

Associated genes (5):
- cyp26a1 (cytochrome P450 family 26 subfamily A member 1): marker via orthology, IEA based on CYP26A1 (Hsa)
- knstrn (kinetochore localized astrin (SPAG5) binding protein): implicated via orthology, IEA based on KNSTRN (Hsa)
- oca2 (oculocutaneous albinism II): implicated via orthology, IEA based on OCA2 (Hsa)
- tgfb1a (transforming growth factor, beta 1a): marker via orthology, IEA based on TGFB1 (Hsa)
- tgfb1b (transforming growth factor, beta 1b): marker via orthology, IEA based on TGFB1 (Hsa)
